Organism: Homo sapiens
Source: Enrichr library PheWeb 2019
Set type: genes mapped to variants associated with a trait
Resource: http://pheweb.sph.umich.edu/

Genes (22):
- IRX5 (iroquois homeobox 5)
- ZNF507 (zinc finger protein 507)
- LINC02872 (long independently transcribed non-coding RNA 2872)
- SRBD1 (S1 RNA binding domain 1)
- BCAS1 (brain enriched myelin associated protein 1)
- UNC5D (unc-5 netrin receptor D)
- SELP (selectin P)
- NRP2 (neuropilin 2)
- ARHGAP20 (Rho GTPase activating protein 20)
- TENT4A (terminal nucleotidyltransferase 4A)
- FIRRM (FIGNL1 interacting regulator of recombination and mitosis)
- ERICH1 (glutamate rich 1)
- TMEM170B (transmembrane protein 170B)
- PITRM1 (pitrilysin metallopeptidase 1)
- CSMD1 (CUB and Sushi multiple domains 1)
- EXT1 (exostosin glycosyltransferase 1)
- CDH13 (cadherin 13)
- ZFP42 (ZFP42 zinc finger protein)
- AC003101.1
- IRAG1 (inositol 1,4,5-triphosphate receptor associated 1)
- MSX2 (msh homeobox 2)
- NLRC5 (NLR family CARD domain containing 5)

Gene list: Aortic aneurysm
